MAPK10
Homo sapiens, Harmonizome dataset Pathway Commons Protein-Protein Interactions

mitogen-activated protein kinase 10. The protein encoded by this gene is a member of the MAP kinase family. MAP kinases act as an integration point for multiple biochemical signals, and are involved in a wide variety of cellular processes such as proliferation, differentiation, transcription regulation and development. This protein is a neuronal-specific form of c-Jun N-terminal kinases (JNKs). Through its phosphorylation and nuclear localization, this kinase plays regulatory roles in the signaling pathways during neuronal apoptosis. Beta-arrestin 2, a receptor-regulated MAP kinase scaffold protein, is found to interact with, and stimulate the phosphorylation of this kinase by MAP kinase kinase 4 (MKK4). Cyclin-dependent kianse 5 can phosphorylate, and inhibit the activity of this kinase, which may be important in preventing neuronal apoptosis. Four alternatively spliced transcript variants encoding distinct isoforms have been reported. [provided by RefSeq, Jul 2008] (NCBI Entrez Gene Database, 5602)

Link: http://www.ncbi.nlm.nih.gov/gene/5602
Set type: interacting protein
Association: protein-protein associations from low-throughput or high-throughput protein-protein interaction data
Measurement: association by data aggregation

Genes (161):
ABL1, ABL2, ACVR1, APLP2, APP, ARAF, ARRB1, ARRB2, ATF2, ATN1, AURKA, BAD, BCL2L11, BCR, BDNF, BMPR1A, BRAF, CAMK2A, CAMK2G, CD40, CD40LG, CDC42, CDK1, CDK5, CDKN1B,
CDKN2A, CDKN2C, CEP290, CHRNA7, COQ8A, CREBBP, CSK, CSNK2A1, DDR1, DDX5, DUSP1, DUSP10, DUSP16, DUSP8, EGF, EGFR, EIF2AK1, EIF2AK4, ELK1, EPHA7, EPHB2, EPHB4, EZR, FER, FLNA,
FOS, FOXO4, FTH1, FYN, FZD2, GAK, GCH1, GTF3C1, HAX1, HCK, HDAC1, HDAC9, HNRNPK, IFNG, IFNGR1, IFNGR2, IMPDH2, JAK1, JAK2, JUN, JUND, KIF26A, KIT, LAMA1, LIMK2,
LYN, MAGED1, MAP2K2, MAP2K4, MAP2K7, MAP3K2, MAP3K3, MAP3K4, MAP3K7, MAP3K7CL, MAP4K2, MAP4K5, MAPK1, MAPK14, MAPK3, MAPK8, MAPK8IP2, MAPK8IP3, MAPK9, MAPKBP1, MARK2, MARK4, MCL1, MSN, MYC,
NEK11, NFATC1, NGF, NGFR, NLK, NR3C1, PAK1, PAK2, PAK3, PKMYT1, PKN3, PLIN2, PRKAA1, PRKCZ, PRKD2, PRKDC, PTK2B, RAC1, RAC2, RALA, RALB, RDX, RELA, RIPK2, ROR2,
SH3BP5, SIK2, SMPD1, SMPD2, SMPD3, SNCA, SORT1, SPEG, SPTAN1, SRC, STAT1, STAT3, STMN2, SYK, TAB1, TAOK1, TAOK3, TBK1, TEC, TESK2, TGFBR1, TNIP1, TNK1, TNK2, TP53,
TRAF2, TRAF3, TRAF6, UBC, ULK3, UNC119, WDR62, WEE1, WNT5A, YES1, ZNF274
